renal osteodystrophy
Xenopus tropicalis, Alliance of Genome Resources disease annotations

Decalcification of bone or abnormal bone development due to chronic KIDNEY DISEASES, in which 1,25-DIHYDROXYVITAMIN D3 synthesis by the kidneys is impaired, leading to reduced negative feedback on PARATHYROID HORMONE. The resulting SECONDARY HYPERPARATHYROIDISM eventually leads to bone disorders.

Identifier: DOID:13068
Synonyms: Chronic kidney disease-mineral and bone disorder; CKD-MBD; renal osteodystrophies; renal rickets
Parent terms: is a rickets; is a secondary hyperparathyroidism; is a kidney disease
Evidence codes: IEA electronic annotation

Associated genes (1):
- LOC116408818 (parathyroid hormone 4-like): marker via orthology, IEA based on PTH (Hsa)
